# toxic shock syndrome

Organism: Saccharomyces cerevisiae S288C
Source: Alliance of Genome Resources disease annotations
Evidence codes: IEA electronic annotation

A commensal bacterial infectious disease that results in infection, has material basis in Streptococcus pyogenes or has material basis in Staphylococcus aureus, which produce toxins that are absorbed systemically and produce the systemic manifestations. The infection has symptom fever, has symptom rash, has symptom hypotension, has symptom multiorgan failure, has symptom desquamation, has symptom vomiting, has symptom diarrhea, has symptom headache, and has symptom nonfocal neurologic abnormalities.

Associated genes (8):
- BNA2 (dioxygenase BNA2): marker via orthology, IEA based on IDO1 (Hsa)
- ENO1 (phosphopyruvate hydratase ENO1): marker via orthology, IEA based on Eno2 (Rno)
- HMX1 (Hmx1p): implicated via orthology, IEA based on Hmox1 (Rno)
- PEP4 (proteinase A): marker via orthology, IEA based on REN (Hsa)
- SSA1 (Hsp70 family ATPase SSA1): implicated via orthology, IEA based on HSPA1B (Hsa)
- SSA2 (Hsp70 family chaperone SSA2): implicated via orthology, IEA based on HSPA1B (Hsa)
- SSA3 (Hsp70 family ATPase SSA3): implicated via orthology, IEA based on HSPA1B (Hsa)
- SSA4 (Hsp70 family chaperone SSA4): implicated via orthology, IEA based on HSPA1B (Hsa)

Identifier: DOID:14115
Synonyms: toxic shock; toxic shock syndromes; TSS
Parent terms: is a commensal bacterial infectious disease; is a Sepsis
